Organism: Homo sapiens
Source: Gene Ontology annotations
Aspect: biological process
Evidence codes: IBA biological aspect of ancestor; IDA direct assay; IEA electronic annotation; IMP mutant phenotype; ISS sequence or structural similarity; NAS non-traceable author statement; TAS traceable author statement

Genes annotated directly (13):
- FH (fumarate hydratase): acts upstream of, ISS | involved in, ISS; IEA
- ARG1 (arginase 1): involved in, IBA; IEA
- OTC (ornithine transcarbamylase): involved in, IDA PMID:2556444; IEA
- SIRT5 (sirtuin 5): involved in, TAS
- NR1H4 (nuclear receptor subfamily 1 group H member 4): acts upstream of positive effect, IMP PMID:21757002
- NAGS (N-acetylglutamate synthase): involved in, IDA PMID:21757002
- ASL (argininosuccinate lyase): involved in, IEA
- ASS1 (argininosuccinate synthase 1): involved in, IMP PMID:18473344; IMP PMID:27287393; IMP (occurs in liver) PMID:7977368; IMP PMID:8792870; 2 more
- ARG2 (arginase 2): involved in, IBA; IEA
- SLC25A15 (solute carrier family 25 member 15): involved in, TAS PMID:10369256; TAS
- SLC25A2 (solute carrier family 25 member 2): involved in, TAS
- CPS1 (carbamoyl-phosphate synthase 1): involved in, NAS PMID:1840546; TAS; IEA
- AGMAT (agmatinase (putative)): involved in, IEA

GO term: urea cycle
The sequence of reactions by which arginine is synthesized from ornithine, then cleaved to yield urea and regenerate ornithine. The overall reaction equation is NH3 + CO2 + aspartate + 3 ATP + 2 H2O = urea + fumarate + 2 ADP + 2 phosphate + AMP + diphosphate.
Identifier: GO:0000050
Synonyms: ornithine cycle; urea biosynthesis; urea biosynthetic process
Parent terms: is a biosynthetic process; is a urea metabolic process
